# translation elongation factor activity (GO:0003746)

Organism: Caenorhabditis elegans
Source: WormEnrichr library Coexpression Predicted GO Molecular Function 2018
Set type: genes predicted for the term from their co-expression with genes already linked to it

Genes (187):
aars-2, abce-1, acl-6, aco-2, alkb-8, app-1, atad-3, atl-1, C17G10.1, C30F12.2, cars-1, cdc-48.1, cdc-48.2, cogc-3, coq-8, cox-10, cpr-5, cps-6, cra-1, cri-3, csr-1, cul-3, cyk-3, dars-1, ddb-1,
dhod-1, dis-3, disl-2, dkc-1, dnpp-1, drp-1, dyci-1, ears-1, eat-3, ech-5, eelo-2, egl-45, ego-1, eif-2A, eif-2alpha, eif-3.B, eif-3.C, eif-3.D, eif-3.H, elo-3, elpc-1, erfa-1, erfa-3, fars-1, fars-2,
fars-3, fbf-2, fbxl-3, fkb-6, fzo-1, gars-1, gfm-1, gly-3, gmps-1, gop-1, gsy-1, gtbp-1, haf-3, haf-6, haf-9, him-3, hmgr-1, hmt-1, hpo-29, hsp-1, hsp-6, hsp-90, iars-1, iars-2, ife-3,
ima-2, imb-3, ipgm-1, ivd-1, K02F3.12, K04C2.2, K12D12.5, kat-1, kdin-1, larp-1, lars-1, lars-2, let-716, M04B2.4, mac-1, map-2, marc-6, mcat-1, men-1, met-2, mppa-1, mppb-1, mre-11, mrp-7, msh-5,
msh-6, mut-7, nath-10, nduf-9, nfx-1, nol-6, npp-14, npp-9, nsun-1, nsun-2, nuo-5, obr-4, ola-1, parp-1, pars-1, pas-7, phka-1, pitr-1, pmr-1, pph-5, pps-1, prde-1, prg-1, prmt-5, psme-4,
puf-8, qars-1, qns-1, rack-1, rbd-1, rbm-28, rde-1, rha-2, rpl-13, rplp-0, rpoa-2, rps-3, rrf-3, rtel-1, sart-3, scpl-4, sdha-2, sec-23, skih-2, spg-7, spl-1, sqd-1, sti-1, T04A8.7, T05H10.1,
T10F2.2, T16G12.1, T22D1.3, tars-1, tat-3, tcc-1, toe-1, tpi-1, tsn-1, tufm-1, tufm-2, uba-1, uba-5, ubh-4, ubr-1, ucr-1, ufd-3, umps-1, vars-1, vha-7, vps-16, vps-35, vps-54, W06E11.1, wago-1,
wars-1, wrn-1, xpd-1, xpo-3, Y48C3A.20, Y53C12B.1, Y53G8AR.8, Y54E10A.11, Y54E10A.6, Y54E2A.4, znfx-1, zyg-8
